regulation of cilium assembly (GO:1902017)
Rattus norvegicus, miEAA, GO Annotations indirect mature

microRNAs (2):
- rno-miR-290
- rno-miR-130b-3p
